GO term: regulation of intraciliary retrograde transport
Species: Homo sapiens
Database: Gene Ontology annotations
Description: Any process that modulates the frequency, rate or extent of intraciliary retrograde transport.
Identifier: GO:1905799
Synonyms: regulation of intraflagellar retrograde transport
Parent terms: is a regulation of intracellular transport; is a regulation of microtubule-based movement
Regulates: regulates intraciliary retrograde transport
Child terms with annotated genes: positive regulation of intraciliary retrograde transport (1)
Aspect: biological process
Evidence codes: IMP mutant phenotype

Genes annotated directly (2):
- TTC21B (tetratricopeptide repeat domain 21B): involved in, IMP PMID:27932497
- DYNLT2B (dynein light chain Tctex-type 2B): involved in, IMP PMID:26044572

Further genes annotated to more specific terms (1):
- GRK2 (G protein-coupled receptor kinase 2)
